# Neoplasm Invasiveness

Organism: Homo sapiens
Source: Comparative Toxicogenomics Database

Marker or mechanism genes (191):
- AKR1B10: PMID 25686905
- CTSD: PMID 15048980
- IREB2: PMID 20390345
- SORL1: PMID 26213588
- HRAS: PMID 23877152
- NCAM1 (neural cell adhesion molecule 1): PMID 19700239
- MALAT1: PMID 25538231, 26735578
- MET: PMID 15654357
- EEF2 (eukaryotic translation elongation factor 2): PMID 21554491
- MMP14: PMID 24014025
- FTH1: PMID 20390345
- SOX11: PMID 26213588
- ARF1 (ARF GTPase 1): PMID 27517156
- CHI3L1: PMID 21029458
- S100A4: PMID 15048980
- SLC39A10: PMID 17359283
- HMGA2: PMID 28830677
- PRDX2: PMID 23911960
- S100A11 (S100 calcium binding protein A11): PMID 20388789
- NUAK1: PMID 26213588, 26873845
- H19: PMID 28544374
- LIN28A: PMID 26910839
- AMOTL1: PMID 34480788
- MMP1: PMID 22580338
- SLC6A12: PMID 26213588
- CTNNB1: PMID 23707762, 26990689
- ITPK1: PMID 26213588
- DLX4 (distal-less homeobox 4): PMID 26213588
- FOXP1: PMID 25485836
- CSE1L: PMID 34022224
- MIR155: PMID 28315615
- CDKN2A: PMID 24495407
- AHNAK: PMID 20388789
- ALOX5: PMID 20061081
- MIR186: PMID 34291859
- ZBTB16 (zinc finger and BTB domain containing 16): PMID 26213588
- INS: PMID 24587105
- PPP1R12B: PMID 28650484
- ID4: PMID 14633621
- GREP1: PMID 34652879
- SOD2: PMID 10853026, 11053990, 15048980, 15654357, 21749277
- CCL5: PMID 18985009
- MAPK1: PMID 22580338
- RAB27B: PMID 34291859
- CTBP2: PMID 28414304
- KRT7: PMID 19921857
- NEK2: PMID 28509438
- RAB27A: PMID 34291859
- MT2A: PMID 21187089
- ANXA2: PMID 15654357
- CCL2: PMID 25199511, 32512068
- ELP3: PMID 27811057
- EGF: PMID 15802018, 22869556, 23064031, 24587105, 27634460
- S1PR2: PMID 26518876
- TGFB1: PMID 23992306, 24727557, 24793912, 25884904, 26896736
- HIF1A: PMID 12811834, 29501572
- TGIF1: PMID 25791921
- CTU2: PMID 27811057
- FAM66C: PMID 34418280
- CTSB: PMID 19700239, 19747051
- RELA: PMID 19896475, 29501572
- CYP2E1: PMID 26213588
- ELP1: PMID 27811057
- TLN1: PMID 21291860
- RPL3L: PMID 26213588
- PLAUR: PMID 22261521
- MAPK3: PMID 22580338
- YAP1: PMID 34351699
- CTU1: PMID 27811057
- HOXB3: PMID 34652879
- KDM1A: PMID 22493729
- ANXA1: PMID 15654357
- UBQLN1: PMID 24747970
- IL6: PMID 26101800, 26284488
- CTSS: PMID 19700239
- KRT19: PMID 15048980
- MYH9: PMID 28650484
- ZEB2: PMID 21954225
- DEK: PMID 21291860, 27811057
- TNF: PMID 22199285, 23431386, 23899529, 24613819
- CHRNA7: PMID 18844224
- TF: PMID 20390345
- PVT1: PMID 35213076
- STAT3: PMID 26101800
- CFL1: PMID 15048980
- TLR4: PMID 21473897
- RPS6KA3: PMID 21488662
- GLYCAM1: PMID 26213588
- NFE2L2 (NFE2 like bZIP transcription factor 2): PMID 32682831
- MT3: PMID 23794209
- DMD: PMID 24793134
- EPOR (erythropoietin receptor): PMID 16699298
- PDCD4: PMID 23272133
- EPAS1: PMID 26735578, 30090327
- XRCC3: PMID 21283680
- MIR217: PMID 25538231
- GAB2: PMID 21996746
- FTL: PMID 20390345
- CDH1: PMID 19839049, 22580338
- IGF1: PMID 18398872
- NRG1: PMID 19617202
- SNAI1: PMID 22580338, 24014025
- MMP2: PMID 18398872, 19770485, 22321834, 23707804, 34278709
- MIR346: PMID 27501413, 27777383
- EPO: PMID 16699298
- HGF: PMID 15654357, 9932610
- ZFR: PMID 34323000
- RNF207: PMID 26213588
- EDNRB (endothelin receptor type B): PMID 26213588
- HMGCS2: PMID 27816970
- KCND2: PMID 34418280
- ITGA5: PMID 21224397
- PIP5K1A: PMID 34755307
- ZNF367: PMID 34351699
- MIR191: PMID 29277653
- SMPD1: PMID 24951586
- RASAL2: PMID 34826200
- EIF4E: PMID 20388789
- TMEM139: PMID 26213588
- PTK2: PMID 12811834, 25199511
- MYD88: PMID 21473897
- LDHB: PMID 15048980
- MYLK: PMID 10232591, 12970723
- BSG: PMID 21165561
- FN1: PMID 24014025
- BCAR1: PMID 21291860
- TRIM47: PMID 31981573
- MIR1271: PMID 29315995
- RPSA: PMID 15048980
- SEPTIN9: PMID 20388789
- ZFAS1: PMID 35072892
- TP53BP2: PMID 28650484
- CSTB: PMID 19747051, 22287159
- SOX9 (SRY-box transcription factor 9): PMID 32682831
- RHOA: PMID 19896475
- SP1: PMID 26317792, 35072892
- MTDH: PMID 29315995
- MIR532: PMID 30639441
- TBX15: PMID 26213588
- NOTCH2 (notch receptor 2): PMID 30670679
- IL1B: PMID 27567548
- EGFR: PMID 18844224, 23867902
- ADAMTS1: PMID 23289900
- ALKBH8 (alkB homolog 8, tRNA methyltransferase): PMID 27811057
- HPSE: PMID 22240343
- SUMO1: PMID 15048980
- EPS8: PMID 19799886
- PKM: PMID 15048980, 15654357
- CXCR4: PMID 25753200
- SACK1A: PMID 34931434
- CDH2: PMID 27811057
- HDAC3 (histone deacetylase 3): PMID 34973135
- HOXB13: PMID 26213588
- PAGE4: PMID 26213588
- PAX6 (paired box 6): PMID 26213588
- ITGB1: PMID 21224397
- HULC: PMID 26317792
- TKT: PMID 15654357
- MIR21: PMID 26101800, 29501572
- ZMIZ1-AS1: PMID 34508303
- ZEB1: PMID 21954225
- MMP3: PMID 20188714, 26284488
- ALDOA (aldolase, fructose-bisphosphate A): PMID 15654357
- EN1: PMID 26213588
- TRPM7: PMID 30710498
- LEF1: PMID 27811057
- SRC: PMID 18844224, 21291860
- LINC00115: PMID 34643030
- ESR1: PMID 26990689, 27366082, 35044086
- ACO1: PMID 20390345
- MMP9: PMID 19617202, 19700239, 20188714, 21187089, 22503731
- CXCL12: PMID 19700239, 25231984, 25753200
- DNMT1: PMID 28544374
- TXN: PMID 15048980
- ACTB: PMID 15654357
- CALR: PMID 15048980
- PLAU: PMID 14644129, 26284488
- XPC: PMID 27777383
- SET: PMID 24555657
- PAK1: PMID 35066776
- AXL: PMID 26206560
- SNAI2: PMID 22580338
- CALU: PMID 15048980
- VIM: PMID 27811057
- MIR497: PMID 35066776
- NME1: PMID 15048980
- ENO1: PMID 15654357
- TWIST1: PMID 22155737
- LOXL2: PMID 24014025
- CXCL8: PMID 32512068
- CCL3: PMID 36346222

Therapeutic target genes (27):
- AHR (aryl hydrocarbon receptor): PMID 25826687, 27752740
- TIMP3 (TIMP metallopeptidase inhibitor 3): PMID 23109338
- PTK2 (protein tyrosine kinase 2): PMID 12811834, 25199511
- MIR543 (microRNA 543): PMID 30710498
- CD82 (CD82 molecule): PMID 20075392
- RECK (reversion inducing cysteine rich protein with kazal motifs): PMID 20127710
- RBM38 (RNA binding motif protein 38): PMID 34453780
- MIR215 (microRNA 215): PMID 28887306
- AOC4P (amine oxidase copper containing 4, pseudogene): PMID 32325081
- MIR708 (microRNA 708): PMID 34652879
- BRMS1 (BRMS1 transcriptional repressor and anoikis regulator): PMID 27501413
- IL1RN (interleukin 1 receptor antagonist): PMID 27567548
- ANGPTL4 (angiopoietin like 4): PMID 17130448
- PTEN (phosphatase and tensin homolog): PMID 21994956
- MIR141 (microRNA 141): PMID 27616325
- MIR607 (microRNA 607): PMID 34643030
- MIR200C (microRNA 200c): PMID 19839049
- TIMP1 (TIMP metallopeptidase inhibitor 1): PMID 1318976
- HMOX1 (heme oxygenase 1): PMID 24211270
- ESR1 (estrogen receptor 1): PMID 26990689, 27366082, 35044086
- MIR874 (microRNA 874): PMID 30004169
- MIR940 (microRNA 940): PMID 28423620
- CDH1 (cadherin 1): PMID 19839049, 22580338
- CAT (catalase): PMID 21749277, 22580338
- ZFP36 (ZFP36 zinc finger CCCH-type): PMID 25556371
- AMBP (alpha-1-microglobulin/bikunin precursor): PMID 14644129
- MIR200B (microRNA 200b): PMID 19839049

Identifier: MESH:D009361
